# tuberous

Organism: Homo sapiens
Source: Harmonizome dataset GeneRIF Biological Term Annotations
Set type: biological term
Association: gene-biological term associations from literature-supported statements describing functions of genes
Measurement: association by literature curation

Genes (31):
ABCB1, ABCC1, BAX, CCL2, DDIT4, FGF2, FLNA, ICAM1, IKBKB, IRS1, MAP1LC3A, MAP1LC3B, MMP9, MTOR, NFKB1, OGG1, PCNA, PKD1, PPP1R15A, RBBP4, RHEB, RPS6, RPS6KB1, RPTOR, STK11,
TNF, TRPV1, TSC1, TSC2, VEGFD, YWHAB
